Kinase: RET (ret proto-oncogene)
Species: Homo sapiens
Database: KEA3, Cheng.PPI library
Content: binding partners compiled by Cheng and colleagues

Interacting proteins (38):
- AKAP5 (A-kinase anchoring protein 5)
- CASP3 (caspase 3)
- CBL (Cbl proto-oncogene)
- CBLB (Cbl proto-oncogene B)
- CBLC (Cbl proto-oncogene C)
- CRK (CRK proto-oncogene, adaptor protein)
- DOK1 (docking protein 1)
- DOK2 (docking protein 2)
- DOK3 (docking protein 3)
- DOK4 (docking protein 4)
- DOK5 (docking protein 5)
- DOK6 (docking protein 6)
- FAU (FAU ubiquitin like and ribosomal protein S30 fusion)
- FRS2 (fibroblast growth factor receptor substrate 2)
- GAB1 (GRB2 associated binding protein 1)
- GDNF (glial cell derived neurotrophic factor)
- GFRA1 (GDNF family receptor alpha 1)
- GRB10 (growth factor receptor bound protein 10)
- GRB2 (growth factor receptor bound protein 2)
- GRB7 (growth factor receptor bound protein 7)
- IKBKG (inhibitor of nuclear factor kappa B kinase regulatory subunit gamma)
- MAPK1 (mitogen-activated protein kinase 1)
- MAPK14 (mitogen-activated protein kinase 14)
- MAPK3 (mitogen-activated protein kinase 3)
- MAPK8 (mitogen-activated protein kinase 8)
- MCRS1 (microspherule protein 1)
- NRTN (neurturin)
- PDLIM7 (PDZ and LIM domain 7)
- PIK3R1 (phosphoinositide-3-kinase regulatory subunit 1)
- PLCG1 (phospholipase C gamma 1)
- PRKAR2A (protein kinase cAMP-dependent type II regulatory subunit alpha)
- PTK2 (protein tyrosine kinase 2)
- PTPN11 (protein tyrosine phosphatase non-receptor type 11)
- PTPRF (protein tyrosine phosphatase receptor type F)
- SHC1 (SHC adaptor protein 1)
- SHC3 (SHC adaptor protein 3)
- SIRT5 (sirtuin 5)
- STAT3 (signal transducer and activator of transcription 3)
